Organism: Homo sapiens
Source: Harmonizome dataset GO Biological Process Annotations 2015 (part 1 of 2)
Set type: biological process

Genes (4022):
BBS12 ABCA7 RIOX2 EOMES MIA3 SCRT2 RUBCN STRADA WFDC13 NPHP4 CSTA DCBLD2 JAK3 TAF9B GFI1B METRNL NPAS1 KAT6A ZNF675 ANOS1 EML2 GPC3 TMED2 KANK1 PIDD1
MYO1D IRAK1 ADRB1 SNAI2 C1D SENP2 ERF DDR1 OLIG3 FTH1 SAMD4A ZFHX3 TFAP2A THBS1 DRD1 SSPOP ZNF253 CAT CDH13 PSMD8 SORBS3 GCHFR CCR7 TERF1 HOXB8
NDUFAF2 POT1 POLR2A NHERF4 POLR1G NABP1 EMD FAF1 DGUOK JMY IRS2 SHQ1 BCHE SPP1 DNAJA3 TIRAP BCDIN3D UCP2 C1QBP APBA3 NUDT16 PLRG1 GRB10 ABCG5 CDK7
SALL3 PPP2CA CD24 HMGN5 PIK3IP1 SULF2 RTN4R PSMD9 WFIKKN2 HDGFL1 BMP5 NR2E3 EPHA4 C1QL4 CTTN TUT4 SPINK1 BMPR2 BAD INTS1 AXL HBE1 ACVRL1 TCP10L CNOT10
MPHOSPH8 CHTF18 ACD XCL1 CHMP2A ASXL1 LRSAM1 RAP1GAP PRKAG2 CXCL1 DUSP3 KCNE5 CRADD SLIT3 MYPOP SOCS3 CASP2 CST9L EML4 HIPK3 PEG10 PPARGC1A ZFP90 TMOD3 SHH
ADORA1 GDF2 PM20D1 TBX1 SIPA1 MACF1 AMER1 DHX58 UMOD INSIG1 BCL2L10 VPS28 NISCH EHMT2 SCFD1 DLK1 IKZF1 EIF3E SERPINB9 ANO9 TIPARP SRP9 FAS MYO16 CFDP1
ADAR FICD PI3 KLF9 MGLL BRMS1 TRPV4 KIFAP3 PSMA4 PKIG ZC3H8 CCL3 OPTN CHD8 FLCN ADAM8 GLRX3 SAP18 DNMT1 SOX8 PRDX3 TAX1BP1 XPO1 KLK3 GPS2
TRIM27 PHF1 OSTN PARD3 LRRC17 CD33 MGRN1 MARF1 SMPD1 PSMB5 SERPINA4 ITIH2 LPCAT1 MT1F NCOA5 HAT1 PGGT1B PRKCZ RAPGEF2 TTC3 GDI1 SEMA4F MID1 TACC3 GCSAM
PAG1 IFT122 FOXK1 SND1 CMTM5 ILK GML S1PR3 DUSP8 YWHAE ASTL DKK4 ZFP36 ZNF207 BIRC7 ZC3HAV1 HES1 PEX5 THOC1 TGFB3 PTK2B VCL RNF125 LIG4 DYRK2
ATM SLC24A5 TNFSF18 BCL2 TWIST1 FOXH1 EPAS1 HOOK3 KNTC1 TMEM176A CST5 ZNF219 HIGD2A SLC35F6 SHANK3 RHBDD1 FEZF2 FAIM2 NRIP2 HDAC1 GPLD1 MLF1 AIMP2 INS NELFCD
ID3 KLLN SCX CD83 SPP2 PPP1R11 WAPL PLK2 ARHGAP24 ZBTB46 ANGPTL4 VILL TMOD1 SIRT1 CSRNP3 BARHL1 ZFP36L2 SRSF4 ZNF205 SLFN11 LEP CHP1 CRBN YBX3 BCLAF1
RBPJ PACSIN3 SOD2 SUV39H1 DDX3X ZNF148 CPAMD8 SFN KCTD13 DUSP4 LMTK1 PSMD14 BPTF DIXDC1 UBE2I CTNNB1 PDE3B VNN1 VDR NIFK EREG MRE11 MARVELD3 ZP2 TMEM132D
PCSK1N CLEC5A PSMB11 STAG2 LMOD2 OPRD1 ISG15 LEPR IL19 MSX1 ANXA7 PRDM1 ATXN7 TNFRSF1B MDFI SERPINB6 ADAM15 MYDGF BANK1 SUV39H2 NPR1 CDH5 GCM2 GADD45GIP1 F12
FGG STXBP5L DNAJB2 CBX6 BICC1 GFAP NPFF PRPSAP1 DLG1 MED12 EID1 RAMP2 CCNG1 EVI5L ACVR1B GRXCR1 DELEC1 LTA THAP7 PTPN6 MYH9 DIP2A CSRNP2 CENPF NLRX1
ULK3 CCN2 OAZ1 STAMBP AGO4 FMR1 ADCYAP1 PKHD1 TOP2A LYPLA1 ZBTB16 PCID2 NR3C1 TNFRSF6B RGS19 PMP22 SRSF2 IFT88 ZHX3 TRIM59 P3H1 PSME2 CLMN MICB NR0B2
ADH7 PIK3CA SPINK6 ITGB1BP1 CHD5 ZNF593 ETV4 KCTD11 CTR9 ZNF431 ATP2A2 GZMA GRIK3 STRAP PLPP3 IKBKE ARAP3 UBA7 ATRAID UFL1 IGFBP5 MSX2 TMBIM1 NTRK3 LTBP1
TAF1C PPP1R2 UCHL5 UGT1A7 SPTA1 WNT5A CLIC4 AVIL MPHOSPH10 PGLYRP1 TBX22 ZNF93 FGF2 RGS20 DUSP1 NLE1 IREB2 TRIM33 LDB1 PRDM16 HTR1B ANGPT1 WFS1 PRKG1 CASP3
USP15 HTATIP2 PEBP1 PROK2 NOD2 CSTB LHX9 TOB1 VWC2 PSMD6 MBD3 TIGIT FXN PPM1F GPNMB TIGAR FURIN SIAH2 CTSG PROX1 LMTK3 SOCS2 TRIM15 AURKA G6PD
GRB2 BTLA NHERF2 ZRANB3 PACSIN1 GRIN2C EIF4EBP1 SAV1 FGF8 STATH HES2 HOXD8 TRO TRIM67 POU4F2 PLA2R1 DST TCL1A BTBD10 CRHR1 RNF115 ADRA1A AZGP1 ALOX15B IRF4
PRKN PLA2G2A PPP2R1A PPM1D WNT16 HHEX MIB1 TNRC6A MLLT1 GLMN ULK1 CNOT7 FETUB SEMA5A CBX1 LATS1 RBBP8 CPEB1 RAB23 PRMT6 UBR2 CXCL10 CDK4 PRDX4 YWHAQ
SYNCRIP PDS5A FZD1 TLR2 SHANK2 COL5A1 SERPINE1 PPP2CB RBL1 PRLR AVPR2 PFN1 MVP BCL6 TMC8 ZNF830 SFPQ RCOR2 POLR1B DPPA2 MCC CDX2 P3H2 POLR1C GLA
ADA ANAPC7 SKAP2 ENC1 L3MBTL1 KATNB1 PSMD4 GSK3B RFC1 WWC2 SOX10 BAG5 ANGPT2 ATCAY SNX6 NOL3 PRKAA1 C3 FLT3 FABP1 CALR BAZ2A MPO EDN1 PSMD1
BDNF PDGFA NONO ENO1 WNT7B LUC7L JUND APBB1 FOXA1 POLR1A CD27 SERPING1 DUSP6 FASTKD4 RBFOX2 JDP2 SERPIND1 POLR2K SON NAIF1 SH3KBP1 RGS9BP CHMP1A SYF2 FGFRL1
CDK10 DAB2 DLL1 HSF1 CIRSR NDUFS3 MAPT RGS13 FOXN3 PSME4 GP5 DYRK1A UGT1A8 SLC35C1 USP4 CHCHD3 CHST11 TBX18 BAP1 SMARCB1 CASP8 COX11 IFI27 TFAP4 ADAMDEC1
IFNLR1 EP300 GPR37 HES5 PAK5 PTRH2 XRCC6 TRIM62 RRP8 SERPINA12 FOXO1 VEGFA CBX7 ZIC3 YWHAB PIK3C2A EYA1 TPCN2 RSAD2 MILR1 FBXW11 PON1 PIAS1 MITF AP1AR
PNPT1 GSC TSC22D1 GSTP1 MTMR2 ZNF540 SLC9A1 DCPS FCMR RRN3 SMO FGFR2 P2RX4 HOXC8 KIRREL2 IFT54 EIF2B1 CNST PLA2G6 VPS4A GAS2L2 ESRRB CREBBP ESPN NFKB1
AGO2 RAI1 TSC1 BARX2 TMEM109 CREG1 MNDA ABCG1 TPM1 HBEGF PPARGC1B CRY1 MYF6 SERPINA5 SLC6A4 RFX4 TNFRSF11B ERN2 SRI CDKN1B H3-4 CNMD PTBP1 PIWIL4 ELANE
IRF2 VTCN1 CAPZB WIF1 PTPN1 PGLYRP4 TDRD12 CDK5 MMP24 PPME1 CREB3L1 IL15 RIC1 JUNB FOXD3 CTDSP2 PAX3 CCL17 TAF1D ACTN2 MTSS1 HCFC1 CBX8 MAEA FZD4
TFCP2L1 MYB MKX CRTAP PIM1 FSTL3 MACROH2A2 RIPPLY1 IRAK3 EID2 TCEAL7 TRIOBP LYN APLP1 DHCR24 TNNT1 SLC24A2 PRKAA2 TFPI2 TAF1B HAND2 CC2D1A WEE2 WNT8B POMC
SRGAP2 PATL2 CARMIL1 GPR21 PIWIL2 ANXA5 SPECC1L TERF2IP EIF2B3 IDE IHH MTA3 AATF PIK3AP1 ZW10 RORC GIGYF2 MGMT HHATL DLX1 ANAPC10 PIAS2 SERGEF ZNF224 ZHX2
VASN NLRP3 CNOT8 NKAP YRDC GRM2 MFN2 UBE2D1 DUSP10 ZNF254 SLC46A2 POU2F1 DDB1 ZMYND15 GSDME APCDD1 RGS3 NOS2 MAF1 KATNA1 CAMP FXYD5 HOXB4 OVGP1 GNAI3
PSMD3 CARD17P COMT GPI OTUB1 RGS11 GNAQ TIMP3 APOBEC3H SART1 ITIH5 CREB3 SET OASL WNK3 SKI OMG TNFSF4 TTPA TRABD2B PRKACB EPHA1 SCMH1 INTS3 ARHGAP4
HGF NPPB OGN F2R PKIA SERPINA7 VDAC2 GDF3 UXT TICRR GABBR1 PAXBP1 EIF2B4 SH3GL2 PRELID1 NES IFNW1 ARAP1 SOX2 PTBP2 HMGB3 ADAMTS20 HR NPAT CILP
HCFC2 KLF4 CRHBP GNAT1 MTMR4 CITED1 CD164 ATP5F1B CELF4 IRF1 PRKAB1 RBM42 MICA UBP1 WASHC2C FEM1A ZBTB33 LEMD2 ASXL2 RWDD3 TCF3 LAX1 ISL2 ARX PEX14
DUSP18 RB1CC1 HDAC4 GDPD5 HPGD ING5 E2F7 CEBPG HSPA2 PSMF1 GLI3 SOX3 TENM1 UCMA SINHCAF VHL RPRM MT2A CCN3 SPOCK1 ZNRF3 ZNF189 MEF2C RBM15B COMMD7
RGS22 WFIKKN1 CNOT2 SRRT IFNL3 USP47 RAP2B RAD1 MAP2K5 EGR2 DAB2IP GOPC PPP1R16B RPS6KB1 ERBB4 DNAJC10 ZNF274 MAF ABR ZNF12 MECOM YEATS2 SOCS4 GLG1 PACRG
GP1BA PIWIL3 NSD1 SAP130 PTCH2 ATP5F1A PMAIP1 APOC3 PI16 SMARCA5 CDC20 ANP32E EGFR SOX15 POLR1H NOTCH3 CXCL12 FBN1 GSTM2 APOA1 JUN DSCAM APOD XRCC4 PGLYRP2
MBP GABRB2 ITIH6 POLR2G CABP1 RGS1 PRMT1 CDC16 DEAF1 MID2 ARID5A FOXL2 YLPM1 CLTA HDAC6 HRH4 MSTN MDM4 TYRO3 BMPR1A PMEPA1 TBX5 ERRFI1 LRRTM1 BTG1
TMEM127 OSR1 MACROH2A1 NPRL2 KCNJ11 KLK14 BMAL1 EPHA2 HERC1 MYOG RNF43 DDX54 BCOR RASA2 PROM2 ORC2 EPC1 TAF7 INPP5K SATB1 NCF1 PPP1R36 TBX15 ING1 COP1
CAMK2N1 CNOT1 CCL19 GFI1 TSPAN6 SPINK14 SOX9 POLQ HDAC10 PPARA CTNNA1 TULP3 VTN NOTCH1 CETP RARA ARL2 BRAF IFIH1 IL22RA2 CBLB RERG MNAT1 AVP AMHR2
FKBP6 ALKBH1 GRM8 SKOR2 GATAD2A FOXA2 CAST TRIM29 HLA-G AGTR2 PACSIN2 VIM ANP32B ACACB CD276 CCL28 EDNRA PROS1 MAPK7 TLR3 CDK2 ZC3H12A PDCL FEZF1 PKIB
CACTIN GLIS2 RNF20 SIRT4 RNF40 SIX2 AIPL1 ETS2 AGO3 ROBO1 EGLN1 KITLG PROCR HEY1 WDTC1 FGF13 GTPBP4 TDRD1 IL4 TRIM28 IRAG1 FABP3 CXCL13 FGF23 SPINK2
MED25 HELLS IL1RAPL1 RNF7 TMBIM4 PDE8B CEND1 WFDC5 VANGL2 INSIG2 TLX3 LRRC32 IQCB1 IL1RN TIPIN OGA TRAFD1 CHGA NSD3 BAX SREBF1 P2RY1 BCL9 FOXE1 YWHAZ
HTR2A LRP8 XDH CLN8 ANXA1 AP2M1 TWSG1 ARHGEF2 HSPA8 ITGB8 CSF3 PDGFRA TRAP1 SYTL2 SP100 PRAMEF2 LIMD1 PLSCR1 VLDLR INHBA WWC1 SERPINB11 SQSTM1 RPA2 SULF1
EIF2B5 MASTL SRPK2 HIRA ISL1 RPS6KA3 FHL1 HEY2 MSH3 GPR55 FCRL5 CRLF3 CHERP EHMT1 SPINT1 CST6 PLAGL1 SSTR4 PRKAG3 PCIF1 PSMD12 RENBP OPRM1 GADD45A EPN1
PHIP PSMB2 ERO1A PRDX5 YAF2 SHANK1 SH2D4A LRP1 STK4 MAP3K7 PHLDA3 SPOPL IGFBP6 PIK3CG HMG20A AMER2 DMD HOMEZ NTF4 PTPN23 FHL2 PRKCI SOX7 ZNF8 OSGIN1
PICALM AZIN1 CD34 DNAJA1 PCGF6 TIE1 PRDM5 TSG101 VAPA PARK7 ID4 P2RY13 TGIF1 ARRB1 CBX2 ZBTB32 LRRK1 HFE TRIM21 VAMP3 CCNH MAP2K1 VEGFC PDGFRB SUDS3
MID1IP1 NRP1 CAPZA3 PTGIS PLXNB1 PGLYRP3 COL18A1 WWP2 RAD17 PRAMEF16 TWF2 TRIM5 NDRG3 ZNF268 RND1 SCIN BRMS1L EAF2 LRP6 STAR TCERG1 PTPRE RGS10 MYLIP EPCAM
STAT5A RXFP2 DUSP16 SPINK7 ACER2 TP53I11 DACH1 NFKBIE TXNIP LRPPRC PER2 NFE2 SAG HMGCR PSMA7 NFIC ADCYAP1R1 RGS16 SUPT4H1 EAPP KANK2 RGS17 DAXX ULK2 PTPRK
PLEK CNTN4 AICDA LMO4 TBK1 PRKAG1 HTR2C SERPINA6 C4BPB SPTB TIA1 CSTL1 PTK6 CORO1B RCC2 RRP1B SRC FZR1 ATG14 IFI30 IL27RA NT5E ASF1A CUL5 NPVF
RHBDF2 TBC1D10C RYR1 MIF ZFAND6 LRP5 RNF128 ATOH1 EIF4E2 TLE2 PDE2A PADI4 TMSB10 RLIM CNTFR SKIC8 ADCY6 FOXP1 TRIM31 TGFA KAT6B FBP1 HIC2 NAA35 PAPLN
SIGIRR PSMC5 SPTBN1 E2F8 ABCG8 NEUROD2 TMEM115 RARG ENSA LIMS1 OPA1 PLET1 MECP2 CHID1 GMNN OPRPN HDGF SERPINH1 WTIP SPRED1 TRPS1 SETMAR IFNB1 OAS3 PTH
FOXD1 CDK6 CYP2D6 ZNF282 IL2 HMOX1 EFEMP1 GPER1 LOXL3 OSBPL8 LRRTM2 SFTPD CSNK2B ARFGEF3 ARHGEF11 STAB1 TMOD2 PEA15 RPS6KA2 MVK TSKS TNFRSF13B GPM6B APOBEC3G DSCAML1
XIAP AKAP6 PRAMEF15 CD274 SIRT5 ARID1A PRKCD CCNA2 SPTAN1 SH3BP4 PAQR3 RGCC AKR1C3 FBXO31 UBE2L6 EIF2AK2 C1QTNF3 NANOG PHACTR1 DNAJB6 PRR5L KLK8 TCF7L2 TARDBP SPINK5
MDC1 CBLC FRK IQGAP1 ITM2B TNP1 TRAF2 IL24 CAV3 PSPC1 ARHGAP6 SOST AMBP AREG GMFB GHRL DHRS3 KCNA5 FZD10 PAK2 LEPROT C5AR1 TNR ATF7IP EPB41L5
CX3CL1 DAP ROCK2 NUMB ARRDC3 TNS2 SKIL LIG3 TSC22D3 TRIB3 TSKU ZMYND8 RBM5 TBL1XR1 SLIRP ZBTB7A GDF11 TRIM13 DNAJC15 MZF1 QSOX1 PKD2 GPX1 DUSP22 ATXN1
GNAI2 CLTC MED30 SLC35H1 ST7L BAHD1 GRINA GPR87 ARHGEF12 BANP NAA16 EI24 F11R HDAC2 PIP TGFB1I1 RANBP9 SERPINB7 PSMC1 BPI PML RGS5 TRIM8 CDC42SE1 TDRKH
LMX1A COL6A3 PRKCB SPINK9 ADRB2 SFMBT2 IL2RA COMMD6 PTGIR PLAT IP6K2 PRKAR2B NBAS CUX2 UPK3B NEUROD1 RING1 PDPK1 STXBP6 SKOR1 UBXN1 CX3CR1 BFAR UBA52 KRT1
PC UBB ELL3 NRBP2 H1-8 RPS19 N4BP1 NKD1 HTRA2 NF1 VRK3 RITA1 CXCL8 ZBTB18 PSMD7 CD9 SPINK4 INPP5J PSRC1 OVOL2 LITAF ARHGDIB APOC2 SH3RF1 LCOR
PSMC2 PSMB4 OSM MADD BCL10 NRG1 FAF2 WWC3 NQO1 PAX7 GPR173 DLG4 PAX8 SLPI SALL2 KLF13 VAX2 BDKRB2 VASH1 PTPN22 FABP7 SPRED2 PDE6H ZFYVE19 UGT1A1
INSL3 GNRH1 TRIM35 SPOCK3 PPP1R17 CCAR2 KEAP1 PPID POLR2C PDX1 ATAD2B B4GALT1 MERTK HIC1 RCOR1 ZP4 NGF CRB2 TOX3 ADGRV1 CBFA2T2 GLIS3 DUSP7 KCNQ1 PRAMEF17
SLC6A1 TRIM9 BCAS3 RGS21 ZNF263 LMCD1 RASSF2 HOXA5 PTCH1 OGT POFUT3 MED10 CAND1 SNCA SPART CRIPTO MC4R HIVEP1 HSPD1 ASPN PRICKLE1 KMT2E USP44 SMAD6 PELI1
PLAUR DYNLT1 CAV2 RGS14 MT1M PHOX2B SAA1 STK39 SCAMP5 DPP4 RNF2 HGS MTA2 PROC RASSF1 CARD8 NPAS2 HYAL2 AMBRA1 MYCBP2 DUSP9 SGMS1 TBX2 NFIL3 RPS27L
FKTN PBX1 UNC5B CARTPT POLR2E CNPY2 SERPINB13 DDIAS FKBP4 NGEF EIF4EBP2 SYT4 HAND1 BTC TRIM14 NMRK2 FAP CSNK2A1 GCK TP53 ARHGAP35 IER3 ENG IGF2BP3 CDA
BPIFA1 PHF19 TBCD LZTFL1 CDH2 SRGN HORMAD1 ADGRB3 SIN3A GAS7 DLEC1 SPINT4 TNFSF14 MET ANAPC11 CREBRF C1QC NRK CDAN1 FGF10 MUL1 ITSN1 ACP5 RPGRIP1L CDH3
IDO1 APOM PTPN11 CSNK2A2 PALM RABGEF1 IL6 IFT80 THBD FZD6 ABCA5 PPFIA1 AP2S1 HTRA3 ANXA2 BEND6 CUL3 TSPYL2 PTX3 CSF2 RGS2 NR2F6 OXT ATF3 CHMP4B
RBMX PSME3 CIB1 PKP2 SMC3 BST2 RIPK2 TNFAIP3 TRIM56 GDNF DMAP1 MORC3 CST9 HDAC5 SIX5 NBR1 ADRA2B RANBP2 PAIP2B POU1F1 MT1B NR2F2 TMEM59 SPEG PTBP3
CDKL3 PTPRC NFKBIL1 ING2 LIMA1 ELK4 FOXJ1 CHCHD10 SAP30L TNC UHMK1 FKBP8 INCA1 XRCC2 FZD3 HLA-DOA RC3H1 CAMK2D ASNS HSF4 ST20 TMEM161A RIPPLY3 PYCARD THOC5
PARL UBR1 EDNRB MMP9 RBM4 PPP1R14B TESC ZBTB14 BCL2L1 WNT4 NCBP1 ZSCAN10 COL4A2 APIP MDK TOM1L1 DLL4 OTUD7B CHEK1 PAX2 KLHL12 SRPX GRM5 DDI2 SNX13
ARF6 NPR3 PPP1R1A GABRB3 BAMBI F11 TOM1L2 HIPK2 BRINP3 DEDD2 KDM5C CCL25 TTF1 GDF9 LGR4 BRCA2 ACVR1 CHORDC1 LMO3 CTNNA2 TFDP2 CHRD SMC1A BRD7 ZFPM1
TLK2 BNIP2 CPEB2 MAPK12 MTBP CHAC1 STRA8 CAMK1D NOSIP HOXA7 DHRS2 KIF20B IL17F SAMSN1 SPEN PLEKHH2 FST FXR2 IL31RA SERPINB3 CIPC BARD1 TNK2 TBP PAFAH1B1
SLA2 CDHR2 AIDA BNIP3L ZBED3 AXIN1 TRIM71 GRID2 MEF2A DPYSL3 UBE2B ANKRD26 TNFRSF10D ADAMTS18 CARD16 WNT7A RASAL2 TCEAL1 RNF6 NCK2 SLC6A3 KDF1 NPPC IGBP1 IFI6
BEST3 APC2 PRPF19 HOXA2 SLN SOX11 INPPL1 MED7 GREM1 PRKCH CCL23 H2AC6 BHLHE40 KIT XCR1 WDR6 TRAIP CLCF1 SSX1 SOCS7 RPS6KA5 STAT1 UNG TP53BP2 CGGBP1
BTG4 SPRY4 RAP2A RGS6 SENP1 PPM1A GFRA4 RNF168 MYL2 H1-5 FOXP3 LTB4R2 CCL2 SPINT2 PURB TXNDC5 GRIN3A RB1 UCN2 RIF1 RNF8 RHOA IL18 OXA1L THRA
IFNG KIF7 RASD2 PDE4D TRIM10 TFAP2B HSPB1 CMYA5 LHX1 SMAD3 NANOS1 BCL9L DDIT4L SERTAD3 CDKN1C SERPINE2 DKK1 GPC1 SLC40A1 TGFBR3 CLIC2 CRIPAK MAGEA1 SUMO1 SERPINA10
PPM1B BAG4 INSL6 SIRPG PTGFR NKX3-1 MT1G NKX2-8 P3H3 OTULIN TRAT1 TET1 TTK EZH1 TIPE2 SPOCD1 PPP1R10 SNAI1 DNM2 ZNF382 TRIM54 ARL6IP5 ENPP7 PINLYP MAPK8
COL4A3 MXD3 SMAD7 MAPK1 TSPAN32 HTT CNR1 ITIH1 IKBKG SYNGAP1 ID1 PRKCE KAT5 CHFR CCNB1 LMOD3 LANCL2 KLF11 SLIT1 HAP1 U2AF2 FBXO43 CDK5RAP2 HNRNPA2B1 CST1
ARNT2 CEBPB NDFIP2 SNTA1 TNFAIP1 SFRP5 WWOX RHBDD3 IFNA2 YY1 ELAPOR1 ITM2C SBDS PYCR1 MT1X PARP10 GCNT2 DOT1L RPS6KA4 STAM2 MAPKAPK5 FGFBP1 RAPGEF3 SRSF7 KDM2B
ORMDL1 BAG3 ETV6 CNR2 NOS1 EIF4EBP3 ATF5 SYT11 MCL1 THBS2 ATP2B4 GHSR ERBB3 METTL14 HPN THY1 NXN ITGB1 MAPRE1 TAL1 SPDEF FCN1 CEACAM5 SOX18 CDC26
CFL1 HRH3 FGFR1 LCN1 CLU OTUD5 TRIP12 NCOR1 SNW1 PTPRU ITGA6 PIM2 NR2C1 COMMD1 ZEB1 CDKN1A ZBED6 TBC1D7 DDX20 SIX1 SPTBN2 MAD2L1BP GNAO1 NLRC5 EPRS1
KRT16 CRHR2 ABL2 HCK NRAS RASA3 FAIM ZNF281 HMX1 WAC AIMP1 IRF3 NR2F1 WFDC2 NEK2 SOX4 NFATC4 UNC119 PPP2R5C CKAP2 GAPDH TAF6 AXIN2 IFITM1 NKX2-2

Gene set: negative regulation of biological process
Any process that stops, prevents, or reduces the frequency, rate or extent of a biological process. Biological processes are regulated by many means; examples include the control of gene expression, protein modification or interaction with a protein or substrate molecule. (Gene Ontology, GO_0048519)
Link: http://amigo.geneontology.org/amigo/term/GO:0048519
